# Superoxide Anion Generation (GO:0042554)

Organism: Homo sapiens
Source: Enrichr library GO Biological Process 2026
Set type: genes annotated to a Gene Ontology biological process
Resource: http://www.geneontology.org/

Genes (20):
- ALOX12 (arachidonate 12-lipoxygenase, 12S type)
- DUOX2 (dual oxidase 2)
- DUOX1 (dual oxidase 1)
- RAC2 (Rac family small GTPase 2)
- SH3PXD2B (SH3 and PX domains 2B)
- SH3PXD2A (SH3 and PX domains 2A)
- NOXO1 (NADPH oxidase organizer 1)
- NCF4 (neutrophil cytosolic factor 4)
- NOXA1 (NADPH oxidase activator 1)
- NOX5 (NADPH oxidase 5)
- TAFA4 (TAFA chemokine like family member 4)
- CYBB (cytochrome b-245 beta chain)
- NOX4 (NADPH oxidase 4)
- NCF2 (neutrophil cytosolic factor 2)
- NOX1 (NADPH oxidase 1)
- NCF1 (neutrophil cytosolic factor 1)
- CYBA (cytochrome b-245 alpha chain)
- RAC1 (Rac family small GTPase 1)
- NOX3 (NADPH oxidase 3)
- PRG3 (proteoglycan 3, pro eosinophil major basic protein 2)
